Organism: Rattus norvegicus
Source: Gene Ontology annotations
Aspect: molecular function
Evidence codes: IBA biological aspect of ancestor; IEA electronic annotation; ISO sequence orthology

Genes annotated directly: enables, IBA (12):
Ythdc2, Dqx1, Dhx32, Helb, Dhx29, Dhx35, Tdrd9, Dhx57, Dhx16, Dhx33, Dhx15, Dhx34

Genes annotated directly: enables, IEA (23):
Aqr, Ascc3, Brip1, Ddx21, Ddx50, Dna2, Ercc2, Helz, Helz2, Ighmbp2, Mcm3, Mcm5, Mov10, Mov10l1, Recql, Rtel1, Setx, Slc25a16, Twnk, Upf1, Wrn, Zgrf1, Znfx1

Genes annotated directly: enables, IEA; ISO (4):
Recql5, Ddx11, Snrnp200, Blm

Shown not to apply (1):
- Ddx23: enables, ISO

Further genes annotated to more specific terms (88):
- Ddx3
- Mcm6 (minichromosome maintenance complex component 6)
- Mcm2 (minichromosome maintenance complex component 2)
- Rfc5 (replication factor C subunit 5)
- Anxa1 (annexin A1)
- Chd8
- Eif4a2 (eukaryotic translation initiation factor 4A2)
- Ddx59
- LOC100912568
- Ddx47
- Rig1 (RNA sensor RIG-1)
- Helq
- Mcm9 (minichromosome maintenance 9 homologous recombination repair factor)
- ENSRNOG00000068893
- Ddx3x
- Ifih1
- Polq (DNA polymerase theta)
- Ddx27
- Ddx41l1
- Ddx49
- AC105531.1
- Chtf18 (chromosome transmission fidelity factor 18)
- Ddx41
- Mre11 (MRE11 double strand break repair nuclease)
- Ddx54
- Ddx24
- Supv3l1
- Ddx17
- G3bp1 (G3BP stress granule assembly factor 1)
- Chtf8 (chromosome transmission fidelity factor 8)
- Dhx58
- Recql4
- Rad54l2 (RAD54 like 2)
- Ddx1
- Ddx55
- Mcm4 (minichromosome maintenance complex component 4)
- Ddx20
- Xrcc6 (X-ray repair cross complementing 6)
- Pif1
- Rfc3 (replication factor C subunit 3)
- Eif4a3 (eukaryotic translation initiation factor 4A3)
- Wrnip1
- Ddx46
- Ddx51
- Nav2 (neuron navigator 2)
- Ddx39a
- Ddx52
- Ddx43
- Dhx9
- Dhx40
- Ddx25
- Ruvbl2 (RuvB-like AAA ATPase 2)
- Dhx36
- Ddx6
- Dhx38
- Mcm8 (minichromosome maintenance 8 homologous recombination repair factor)
- Tdrd12 (tudor domain containing 12)
- Dhx30
- Ddx18
- Ddx5
- Ddx42
- Xrcc5 (X-ray repair cross complementing 5)
- Ercc6l
- Mtrex
- Eif4a1 (eukaryotic translation initiation factor 4A1)
- Rfc2 (replication factor C subunit 2)
- Ddx19b
- Dhx8
- Ercc3
- Ddx31
- Ddx28
- Hfm1
- Ddx56
- Mcm7 (minichromosome maintenance complex component 7)
- Ddx4
- Ddx39b
- Rfc4 (replication factor C subunit 4)
- Chd1l
- Fancm (FA complementation group M)
- Fbh1
- Ddx10
- Ddx19a
- Ddx3y
- Ruvbl1 (RuvB-like AAA ATPase 1)
- Dscc1 (DNA replication and sister chromatid cohesion 1)
- Skic2 (SKI2 subunit of superkiller complex)
- Rad50 (RAD50 double strand break repair protein)
- Smarcal1

GO term: helicase activity
Catalysis of the reaction: ATP + H2O = ADP + phosphate, to drive the unwinding of a DNA or RNA helix.
Identifier: GO:0004386
Synonyms: ATP-dependent helicase activity
Parent terms: is a nucleic acid conformation isomerase activity; is a catalytic activity, acting on a nucleic acid; is a ATP-dependent activity
Child terms with annotated genes: DNA helicase activity (61); RNA helicase activity (73); DNA/RNA helicase activity (7)
